# rno-miR-6327

Organism: Rattus norvegicus
Source: miRDB v6.0
Method: targets predicted by MirTarget, scored from 50 to 100; a score above 80 is most likely real

Predicted targets, score 80 to 90 (13):
- Atp2a3 (ATPase sarcoplasmic/endoplasmic reticulum Ca2+ transporting 3)
- Cacnb2 (calcium voltage-gated channel auxiliary subunit beta 2)
- Gpx8 (glutathione peroxidase 8)
- Muc15 (mucin 15, cell surface associated)
- Rfk (riboflavin kinase)
- Robo3 (roundabout guidance receptor 3)
- Slc17a3 (solute carrier family 17 member 3)
- Slirp (SRA stem-loop interacting RNA binding protein)
- Tra2b (transformer 2 beta)
- Traf3 (Tnf receptor-associated factor 3)
- Ttc19 (tetratricopeptide repeat domain 19)
- Usp9x (ubiquitin specific peptidase 9, X-linked)
- Wt1 (WT1 transcription factor)

Predicted targets, score 90 to 100 (8):
- Sh2b2 (SH2B adaptor protein 2)
- Reg3b (regenerating family member 3 beta)
- Hdip1 (HDAC and MIER1 interacting protein 1)
- Nup35 (nucleoporin 35)
- Rpl36a (ribosomal protein L36A)
- Dazl (deleted in azoospermia-like)
- Noc3l (NOC3-like DNA replication regulator)
- Zfpm2 (zinc finger protein, multitype 2)
